tricuspid valve development
Bos taurus, Gene Ontology annotations

The progression of the tricuspid valve over time, from its formation to the mature structure.

Identifier: GO:0003175
Parent terms: is a atrioventricular valve development
Child terms with annotated genes: tricuspid valve morphogenesis (2)
Aspect: biological process
Evidence codes: IEA electronic annotation

Genes annotated directly (1):
- TBX20 (T-box transcription factor 20): involved in, IEA

Further genes annotated to more specific terms (2):
- ADAMTS19 (ADAM metallopeptidase with thrombospondin type 1 motif 19)
- BMPR2 (bone morphogenetic protein receptor type 2)
